AGUUGUA
Gallus gallus, miEAA, miRBase Seed family mature

microRNAs (2):
gga-miR-1805-5p, gga-miR-6544-3p
